Organism: Homo sapiens
Source: Enrichr library Rare Diseases AutoRIF ARCHS4 Predictions
Set type: genes associated with a disease
Resource: https://amp.pharm.mssm.edu/geneshot/

Genes (200):
ABCB11 ABCD1 ACOD1 ACSL1 ACSM5 ADORA2A AFM AGXT AKR1C4 ALB ALDH4A1 AMBP AMPD3 ANGPTL3 APOA5 APOC1 APOC4-APOC2 APOH APOL6 ARAP1 ARG1 ARHGEF10L ARHGEF11 ASGR2 BCL3
BHMT2 C1QC C2 C4A C4BPA C6 C8A C8B C9 CCL3L3 CCR5 CCRL2 CD163 CD274 CD4 CD68 CEBPB CFB CFHR5 CPB2 CREG1 CSF1R CTSA CTSZ CXCL16
CXCL3 CYP27A1 CYP2C8 CYP2C9 CYP2E1 DHX58 DPYS DRAM1 EHD1 ELL EMILIN2 EPHX1 F11 F2 F9 FCGRT FFAR3 FGA FGB FGL1 FLVCR2 FOSL2 FTCD FTL FURIN
GAA GBP2 GPR132 GPR84 GRAMD1A GRN GYS2 H6PD HAO1 HCK HELZ2 HGD HPR HPX HSD17B6 ICAM1 IER3 IL10RA IL15RA IL1B IL1RN IL27 IRAK2 ITIH1 ITIH3
ITIH4 KCNQ1 KMO KNG1 LACTB LAMP1 LAP3 LILRB2 LILRB4 LILRB5 LITAF LRG1 MAN2B1 MAPKAPK2 MAT1A MBL2 MGAT1 MMP19 MOB3C MSC MTND4P20 MYO9B NEURL3 NFKB1 NFKB2
NINJ1 NIPAL4 NPL OASL OGFR ORM1 ORM2 OSCAR PFKFB3 PIK3AP1 PIK3R5 PILRA PIM3 PLAUR PLG PRKCD PROC PSAP PTGS2 RAB7B RELB RIPK1 RNF19B RP5-966M1.6 SAA4
SBNO2 SDS SEC16B SELENOP SERPINA1 SERPINC1 SERPINF2 SIGLEC1 SIGLEC9 SIRPA SLAMF1 SLAMF7 SLC15A3 SLC22A1 SLC2A2 SLC2A6 SLC43A2 SLCO1B1 SOCS1 SOCS3 SOD2 SPHK1 SPSB1 SQOR STAB1
STX11 TBC1D2B TDO2 TICAM1 TLR2 TMBIM1 TMEM127 TNF TNFAIP2 TNFAIP8 TNFRSF1B TNIP1 TOM1 TRAF1 TRIM25 TRIP10 TYMP UGT1A4 UGT2B4 UGT2B7 UNC93B1 USP12 XXBAC-BPG116M5.17 ZC3H12A ZNFX1

Gene list: Cutaneous necrotizing vasculitis
